Organism: Homo sapiens
Source: miEAA, NPInter mature

microRNAs (48):
- hsa-miR-1183
- hsa-miR-124-3p
- hsa-miR-1247-5p
- hsa-miR-1248
- hsa-miR-1253
- hsa-miR-1265
- hsa-miR-1304-5p
- hsa-miR-139-3p
- hsa-miR-150-3p
- hsa-miR-152-3p
- hsa-miR-1909-3p
- hsa-miR-194-5p
- hsa-miR-1976
- hsa-miR-298
- hsa-miR-29a-3p
- hsa-miR-29b-2-5p
- hsa-miR-29c-3p
- hsa-miR-3065-3p
- hsa-miR-31-3p
- hsa-miR-3152-3p
- hsa-miR-340-3p
- hsa-miR-362-3p
- hsa-miR-433-3p
- hsa-miR-485-3p
- hsa-miR-512-3p
- hsa-miR-548a-5p
- hsa-miR-548b-3p
- hsa-miR-548c-3p
- hsa-miR-548d-3p
- hsa-miR-548h-5p
- hsa-miR-548i
- hsa-miR-548j-5p
- hsa-miR-548m
- hsa-miR-548n
- hsa-miR-548w
- hsa-miR-552-3p
- hsa-miR-559
- hsa-miR-582-3p
- hsa-miR-589-3p
- hsa-miR-608
- hsa-miR-612
- hsa-miR-624-3p
- hsa-miR-637
- hsa-miR-641
- hsa-miR-658
- hsa-miR-764
- hsa-miR-767-3p
- hsa-miR-769-3p

microRNA set: CD81
